Organism: Homo sapiens
Source: Enrichr library Rummagene transcription factors
Set type: gene sets mined from supplementary tables of open-access papers
Resource: https://rummagene.com/

Genes (406):
ABCA1, ABCC5, ACVR2B, ADAMTS15, ADAMTS3, ADAMTS6, ADCY1, ADCY9, ADGRA3, ADRA2A, AEBP1, AFAP1, AFAP1L2, AFF1, AIMP2, AJAP1, AKAP12, ALDH1A2, ALDH7A1, AMOTL1, ANKRD1, ANKRD33B, ANKRD50, APAF1, APCDD1,
ARHGEF17, ARHGEF40, ARID5A, ARL4D, ARL6IP5, ARMCX1, ARMCX2, ATF3, ATOH8, ATXN2L, ATXN7L3B, AXIN1, AXIN2, B4GALT6, BCL11B, BDKRB2, BLCAP, BMF, BMP1, BPNT2, BRD1, CACHD1, CALD1, CALM1, CAPG,
CBS, CBX2, CCDC71L, CCDC85C, CCN1, CCND1, CCNG2, CDH4, CDKN1C, CDKN2A, CDKN2B, CDS2, CENPU, CHMP1B, CLCN4, CLDN23, CLU, CNN2, CNTNAP2, COASY, COL14A1, COL2A1, CPEB3, CREB3L1, CREB5,
CSRNP1, CUL4A, CXCL12, CYP51A1, CYTIP, DCUN1D1, DDAH2, DDIT4, DENND5B, DIPK1C, DIPK2A, DISP1, DLL1, DNMT3A, DSC2, DSE, DUSP16, DUSP3, DUSP5, DUSP7, DYNLL2, E2F7, EFNA5, EFNB1, EGFLAM,
ELK3, EMP2, ENPP1, ENPP2, ENPP3, ENTR1, EPCAM, ETS2, EXOG, EYA2, FAM120A, FAM13A, FAM171A1, FAM53B, FBLIM1, FBLN1, FGF4, FGFR3, FHOD1, FIGNL2, FKBP7, FMNL3, FN1, FRAT2, FRMD8,
FRMD8P1, FSCN1, FSTL1, GAA, GADD45A, GAL, GATAD2A, GEMIN4, GJA5, GLUL, GPR3, GPT2, GRK2, GTF2IRD1, GXYLT1, HACD3, HAS2, HCN4, HEPH, HES7, HEYL, HJURP, HLCS, HMCN1, HOXC4,
HPDL, HS3ST3A1, HSDL1, HSPA1A, HSPB8, ID4, IER5, IFITM1, IFITM3, IGF1R, IPO4, IQSEC1, ITM2A, ITM2C, ITPRIPL2, JADE1, JPH2, KAZN, KCNE3, KDM4A, KIF19, KIF26A, KLF6, KMT2C, KRT18,
L1CAM, LAPTM4A, LBH, LEF1, LFNG, LGR5, LIMA1, LIMK1, LMO4, LONRF1, LOXL2, LPCAT1, LRATD2, LRIG3, LRRC55, LRRN1, MAFA, MAFB, MAFK, MAGI1, MAML1, MAP1A, MARF1, MCAM, MCM2,
MCM8, MCUB, MEF2D, MELK, MEST, MEX3C, MFAP3L, MGLL, MIMS2, MINDY2, MLF2, MLXIP, MLYCD, MMP2, MRPL19, MSX1, MTA2, MTFR1, MXD3, MXRA8, MYH7B, MYO1F, NAALAD2, NACC2, NCAPG,
NCKAP5, NCLN, NCOR2, NECTIN1, NEDD9, NES, NGFR, NHERF1, NIFK, NOTCH1, NRARP, NREP, NRG1, NTS, NUDCD2, NXPH2, OGA, ORC6, OXSR1, PAPSS2, PASK, PBXIP1, PCGF3, PCMTD1, PCSK5,
PDCD4, PDGFA, PDLIM5, PELI2, PER1, PER2, PEX5, PFKM, PGAM1, PGAM4, PHLDA2, PHLDB2, PIK3R3, PIMREG, PIP4K2A, PKDCC, PKNOX2, PLAGL1, PLCL2, PLCXD1, PLD3, PLIN2, PLP1, PLXND1, POLR1E,
PPFIBP1, PPFIBP2, PRICKLE2, PRKCD, PRR5L, PRRC2B, PTK7, PTPN1, PTPN9, PTPRD, RAB11FIP1, RALGPS2, RARG, RASA3, RASSF3, RASSF4, RBPMS2, RETREG1, RGL2, RHOBTB1, RHOU, RIMKLB, RIN2, RIPOR1, RNF145,
RNF19A, RNF4, RRBP1, RYBP, RYR1, S1PR3, SACS, SAE1, SCARB1, SCD, SCLY, SEMA3G, SEMA6A, SERINC1, SERPINH1, SETD7, SH2D4A, SH3GLB1, SH3RF1, SHROOM3, SIPA1L2, SLC12A7, SLC38A3, SLC44A1, SLC7A1,
SLC7A14, SLC7A5, SLCO2A1, SMAD3, SMARCC1, SMG5, SNAPC5, SNX18, SNX3, SORBS1, SPAG16, SPTBN1, SRD5A1, ST3GAL5, ST6GAL1, ST8SIA3, SUMF2, SUSD6, SYNM, TACC1, TAL2, TASOR, TBL1XR1, TBX6, TCAF1,
TCEAL7, TCHP, TEAD1, TGIF2, TIMP2, TM4SF1, TMTC4, TNFAIP1, TNFRSF11A, TNFRSF19, TNS2, TP53BP2, TPCN1, TPCN2, TRAF5, TRIL, TRIM9, TRIP10, TRMU, TRPV2, TSPAN7, TSR1, TTK, TTLL7, UBE2H,
UNC5B, URB1, URB2, USP28, USP46, UTP4, VANGL1, VARS1, VRTN, VSTM4, VWA1, WDFY3, WDR3, WIPI2, WNT8A, XKR4, XPO7, YAP1, YPEL2, YPEL5, ZBTB18, ZBTB40, ZCCHC24, ZDHHC18, ZEB2,
ZHX2, ZIC3, ZNF217, ZNF516, ZNF696, ZNF704

Set: PMC6814198-NIHMS1538462-supplement-2.xlsx-Transitory 415genes-SNAI2 SNAI2
Study: PMC6814198
